microRNA: hsa-miR-365a-3p
Species: Homo sapiens
Database: DIANA-TarBase v9

Targets supported by CLASH (4):
PRKACA, GPBP1, GATAD2B, STK16

Targets supported by CLASH, HITS-CLIP, PAR-CLIP (1):
NOLC1

Targets supported by HITS-CLIP (1163):
PCDHA5 MTREX SLC25A5 ALPK2 SERPINE2 LAMA3 SNX24 ADD1 DMXL1 DCUN1D5 PCDHGA4 ZNF804B DSTYK PTER PHC2 TCEAL1 NDRG2 CPS1 MEF2D DDX17 COPA SLC16A6 BICDL1 TNRC6B PCBD2
G6PC1 ARHGAP11B RABGAP1 PLAA SYN3 KSR2 RRP1 WDR6 PCDHA1 RLIG1 NPTXR WDR47 MID2 SLC35B4 RPS10-NUDT3 RAB35 LRP8 CDK17 RTL6 NCOA2 PXDN NEXMIF LARP1 AUTS2 POLG
DAAM2 MOBP ACHE ENSG00000256646 SLC39A12 ENSG00000288699 PRKAG2 CS MCTS2 PHKG1 NMT2 UGP2 DYNC1LI1 EYA3 TOB2 ARF6 UVRAG STARD3NL CATSPER3 AKAP5 DET1 ST8SIA4 ATP5F1A SCG5 HEG1
KDM2A NWD2 SLCO5A1 KIDINS220 ADA2 IGF1R LRP2 EFEMP1 PRKRA PHKA2 VCAN ACO1 RAB6A POLR3A ATRN CELSR3 COL2A1 CEP85 DAB2 VCP ZNF518B PCDHGA7 SAR1A TPP2 ALDH5A1
AKAP12 PRKCI ANXA1 SP3 DDX42 CCSER1 CNOT2 LGMN LZTS3 TRAPPC4 AGPAT1 ENSG00000285253 SMG1 STAT5B PCDHGB4 PCDHGA5 ADGRG1 PTPN3 DNAJC10 SLIT2 PELP1 RAMP1 USP28 RASAL2 GRM5
SLAIN1 RCN2 GNAZ TBCD WNT5A ZDHHC21 ANKAR TYW1 ENSG00000288894 HMGCS1 CYBRD1 DICER1 ZNF8 SPIRE1 TGFBR1 METAP2 TJP1 PSMD5 ENSG00000259529 OGDH PCDHA9 STX6 WWC3 VPS13A RFT1
ENPP5 RGS9BP TBC1D9 KIRREL1 CLCN4 SMURF2 PLRG1 PCDHA3 NAA35 ABCC5 DIXDC1 LAMB2 SLC39A6 SLC4A7 THADA LACC1 SLIT1 HEATR5A AASDHPPT ZBTB38 NEB PLA2G12A KLF12 PCDHAC1 PPP1R3D
OGFOD1 EPN1 ENTPD4 ACVR2B COL5A3 FBXO33 HTT PCDHAC2 ZFP91 PHLPP1 PCDHA4 UBR7 CRKL HIF1AN LRRC42 KCNT2 COQ7 HEATR5B SLC38A2 AASS ANO8 AK5 RAB3GAP2 CAP1 LMO7
PCDHGA2 NAAA ENSG00000286235 USO1 TBP PCDHGB3 MET GPR155 ACOT4 PLPPR4 MTMR10 SUSD5 EIF1B POP4 PITPNM2 PREB HSPE1-MOB4 LRRC8A MYO1F ASCC3 ARHGAP18 FGD4 ACSF3 HSDL2 RNF185
DHRSX ZDHHC17 LRRC20 SERPINA3 TRAPPC11 NDC1 SLITRK3 CMC2 SEPHS1 PCDHA2 CACNA2D3 RSF1 MGAT5 YY1 GCC2 RICTOR OAT SHROOM3 EFS TBCEL ZNF26 SSBP3 PFKL ZNF385D SETD1A
SLC33A1 ADARB1 C8orf44-SGK3 SLC25A43 PALM2AKAP2 CLCC1 TTLL12 CKAP5 DST SON PLEC SEC24D HERC2 CLASP1 EEFSEC SUCO USP9Y AP1AR NSUN4 ARL15 SLC26A2 ZCCHC12 ATP6V0B HACD3 SHC1
TCAIM UBAP2L NCOR1 RAB34 MGAT4A CUL7 MAN1A1 UBE2W TCF7L2 PDCD11 SMARCA5 ABCA2 TMEM14C PRRC2C SMC1A FHOD3 TRAK2 NRP1 PPP2R2A RMI1 NAA30 ARHGAP19 ELMOD1 SERAC1 SESTD1
USP48 CASD1 CSNK1A1 PIK3R2 CDC6 ADAMTS1 SENP5 LMAN1 FBXO44 UNC13C IFT80 NIPA2 LPCAT4 HACD2 GXYLT1 ALAS1 SUPT7L VPS54 FBH1 PDPR NREP MYO9A SNTG1 NSD3 PTCD3
ABCA3 RAB3B SFT2D2 PRR12 TAOK3 SIPA1L2 MIEF2 FZD3 PCDHGC5 UROD ASPNAT PRSS8 UBR4 DVL2 PCDHA11 KLHL25 SNCB PCCA PRP4K HIPK1 BCL9 G3BP2 CCND1 LRIF1 TIE1
NSD2 SLTM SCN3B TRAP1 QTMAN ATP6V1H SGO2 FANCI SOCS5 PAXBP1 RUVBL1 PUM2 GABBR1 DENND4B ZRANB1 ZDHHC20 SEC62 MON2 KIF1B ENSG00000203546 PSMB9 PAQR7 TSPAN13 FOXP2 CCAR1
HS3ST5 KIF5B SKIC2 PCDHA7 ECHDC1 DYNC1I2 XBP1 NFS1 ZNF704 PIM1 CCDC47 PSIP1 SPON1 NEO1 ZBTB16 RO60 SCN8A ENSG00000258064 CADPS2 RUSF1 BAZ2A BRPF3 SLC19A2 PCDHA12 MMP16
KLHL12 KCNC3 HTATSF1 BMS1 ENSG00000273398 CDH26 BCAN WDR46 ENSG00000288591 MBTPS1 MGAT2 PPP2R5A TOP2A SAE1 GABRB3 BTF3L4 ATP6V1A ZMYM3 RGPD2 NUCB1 CHST10 PPP1R9A BTAF1 SHROOM2 CUBN
DIP2A SNX17 ZNF280D GPATCH11 ERICH3 CLPB GPC5 MYO5A NDUFAF6 ARL6IP5 DCTN5 STK4 BORCS7 GDA NUAK1 UBR5 KIF4B RAD21 APH1A CACNA2D2 CTSO SYNE2 SCYL2 CTCF ZEB2
KIN CEMIP PGD SDSL MYCBP KIFC1 AQR ENAH ATG5 RPRD1A SEC22A AKAP6 PRICKLE2 PSD3 MTG2 EIF2AK3 DACH1 RASD1 PPWD1 STIM1 PIEZO1 SPPL2A GORAB SHLD2 APBA2
TXNDC15 GRPEL2 PRKACB BLZF1 ENSG00000273217 ZNF10 PCDHGB7 PSMD2 MAST4 MSH3 ACTRT3 BLTP1 CLSTN1 MEN1 FBXO45 NIM1K ASAH1 TICAM1 INO80D ARHGAP12 PDE3A STK3 PIP5K1B GPR27 BPNT2
TPBG GOLGA4 TAGLN2 ACSL6 CLEC16A ADCY9 B4GALT3 RABL2B YIPF3 KHNYN SLITRK5 SYBU PFKP PRDX6 SNRNP25 TRIM36 ARMCX3 PLXNA4 TAS2R30 KLHL20 PRICKLE1 RAB22A TRIP12 TBL2 INTS7
ACADVL ZNF780A CELSR2 COL4A1 CPEB3 PSMA2 ORMDL1 KPNA4 ACTL6A LRTM2 PRIM2 ACO2 STK38 CCT3 PCDHA6 CHD8 KBTBD2 SGIP1 CNOT9 EFNA5 KCNMA1 SLC23A2 IQGAP1 LCA5 PLCXD3
PCDHB13 ESRRA HS2ST1 RAB27A KLHL24 DMTN TMEM164 NONO SUPT5H FKBP5 ATG4C ANKRD28 KRR1 TNS2 CYLD ITGA2 BCLAF1 DENND11 ATXN7L3B CNTN1 HYLS1 ARHGAP35 RYR2 ANXA6 IFIT1
RNF145 BRWD3 MAGED2 SEMA6D SDS DSC2 ARHGAP10 TBC1D31 RGPD6 ARHGAP20 ENSG00000281938 KTN1 PCDHGA12 YIF1A ENSG00000268173 CD44 WAPL PHF20L1 STX12 DNAJB6 DYNLL1 TFAP4 CBX5 NEK10 IMPA1
NCOA7 PTPRM CACNA2D1 ARMH3 COPS2 MATR3 EFNA3 ABI2 ENSG00000290149 FUBP1 PLXDC1 FTSJ3 CRAMP1 TRRAP GPR37L1 SETD2 PREX1 NCAPG2 PTCD2 TRHDE ENSG00000284431 TMEFF2 LONP2 VWDE NOTCH2
NOA1 PTP4A2 PURA SINHCAF BAG4 TLCD5 NGDN SUSD2 PEAK1 HECW2 SETX MFSD6 CAMK1 SRCIN1 TTN PM20D2 MYCBP2 IGIP TAB3 F3 FRY TGFBR3 GSPT1 SYNPO2 CAMTA1
ABCC2 VBP1 FLOT2 PCDHGC4 SRSF1 SRGAP1 USP54 HDAC3 S100A14 ENSG00000285641 AKAP1 PSPC1 IPO7 HERC1 PPP6R1 UBE3A EDC3 SNX2 TSPYL4 PHF14 ATP1A2 DSEL TSNAX PPP1R12B PKD2
SLC1A3 CYB561A3 PCDHGB1 ZNF292 FBXO34 ZFP82 OVCA2 SMG7 CASKIN2 ALX4 FARP1 DIDO1 PCDHA10 GTF2A1 LTN1 MYH9 PCDHGB5 FBXO8 USP40 NKX2-1 GIGYF1 PRPF40A LRRC7 NR3C1 PAQR3
MTF1 MPDZ FLRT2 RIPK1 GSTM3 FDFT1 HELLS REPS2 CAD STT3B HNRNPR TPT1 FRRS1L PCDHGA6 EIF4E3 TMEM109 EHF SFPQ BIN1 ANK3 MCM3 CPNE1 NDUFAF3 MAP9 LPAR5
PEPD YLPM1 UNC13B DSP SLITRK2 TSPAN5 KIF11 DENND6A EP300 ADSS2 ADCYAP1R1 GPRC5C SNTB2 SF3B3 SLC8A2 RSBN1 ATM PCDHGA10 PRDX2 PTPN6 ARHGEF12 UXS1 DYNC1H1 NABP1 ENSG00000273259
APH1B EFNB2 AKIRIN2 NBEAL2 MAPK10 SEL1L MLLT10 KIF5C PCDHGA11 ALS2CL ATL3 DENND1B ATP10A AFMID KIF2A C22orf39 ADIPOR2 RBPMS PTGFRN CIPC PBXIP1 USP16 NAV2 ZNF770 BAHCC1
ENSG00000173867 CSNK1G1 USP32 MIER3 MPPED2 UTY USP25 SYCP2 HOMEZ CARF CACUL1 ANGPTL2 SBNO2 LRP1B MTOR ATXN7L3 ABCG2 ZFP91-CNTF BBX EPS15 ACSL3 COL1A2 CHURC1-FNTB PLPPR2 COL4A4
VSTM4 ING3 DLG3 PCDHA13 PCDHGB2 EPHB2 ARID1B PPFIA1 MAU2 CYB561 TCN2 BAZ2B ZMYND11 C21orf91 STRN3 FGF1 DNAAF9 CAND2 EDEM2 TRIM24 RBM48 SDC3 WASF1 PCDH12 IGDCC4
PACSIN3 PJA1 ATPAF1 STXBP6 RABGGTA FBN2 TADA2A KIF21A FAM120AOS TLL2 STXBP5L MRPL39 PPP4R3A TMX2-CTNND1 SIAH3 PPM1A EPRS1 RAB3IP ADAM22 ARHGAP19-SLIT1 LPP TMEM41B SUN1 GREM1 STAT3
MYH10 TRAPPC6A ENSG00000261732 MINDY3 PTDSS1 EPHA4 SLC25A11 NALCN NPC1 SLC2A3 ZNF721 RFX7 FAM171B PCDHGA8 MTBP MYLK MAGI3 ATF7IP PGAM2 PEX5L NT5C3B LNX1 ENSG00000288564 PATL1 MAN1A2
HNRNPA1 PEG10 YTHDF3 NKD1 RNF44 ELF4 XPO6 YWHAH CHD5 HDAC4 CDON PPIP5K2 NUP98 MAP3K3 OSGEPL1 ABHD13 TRMT61A RANGAP1 GSAP USP5 USP11 NFIX CAP2 ACLY FZD5
SLC12A5 SP4 PRDX3 PMAIP1 TRIM59-IFT80 SAMD8 CYCS GATB RPL14 DOLK SEC16A KIAA0513 RAP1GDS1 GPATCH8 NFYB MCTS1 LCLAT1 PCDHGA1 ARHGDIA SIN3A RNF31 RABL6 SBNO1 MACF1 STAP2
R3HDM1 SOD1 ENSG00000284952 COL6A3 ATP11A ZNF143 HINFP NIPA1 PLCE1 LDB3 ANKFY1 CELF1 RNF113A GRIN2B DCUN1D1 PCDHGA3 C15orf61 MED13L JMJD7 SORL1 MYOM1 HDHD2 OCRL STMN2 GOLGA1
HLA-B ATXN1L ACOX1 GRIA1 NOP58 CSK SYNM TECPR1 CTDSPL LLPH ARHGAP11A-SCG5 ATP2B4 PCSK1 ENSG00000285779 DNAJC6 PWWP3B COG7 SH3BP5L SRPK1 KARS1 ABCA1 ADGRF5 FLII PPM1D SIPA1L1
NRXN3 CORO1A SMC5 RAD23B G2E3 DEK GID8 PCDHGA9 PLCB4 SSR4 LAMC1 GOT2 TLCD3A FRMD6 NOL4L GUCY1B1 FAABTP EMC2 MMP2 RHBDF1 LRRK2 ALG9 TBC1D19 ENSG00000283321 INPP4B
TNFSF10 VPS26A DDX41 CSTF2T GMFB KCNJ3 SF3B1 CEP104 BHLHE40 FBXW11 SPTAN1 BCAS3 GFM2 SIDT1 GPR83 SAMD4B SPECC1L-ADORA2A NT5DC1 SPG11 RAB6C CCDC186 WRN LATS1 OSBPL10 MSH6
RHEBL1 PTP4A1 PDCD4 COASY EPDR1 MTHFD1L TTBK1 MFSD2A KDM3A SURF1 ABHD10 SEMA4C SNRNP200 MXD1 MAPK8 ZNF280C ENSG00000255508 ANGPT2 NBEAL1 PTBP2 LSM14B CTBS CHCHD3 ROBO1 SLC7A1
AMMECR1L CACTIN DROSHA SLF2 PCDHGB6 MAT2B PPP1R21 ETS1 MRPS31 PGA5 CPNE5 CLCN6 LAMA2 DIP2C ANO4 SLC39A1 NCALD WDR7 AGK SIK3 MOAP1 ZBTB20 RPL39L CDH7 ZNF664
DPH1 TENM1 RANBP2 LEPROTL1 HNRNPM ANXA10 TBL1XR1 NR2C2 NUP205 NAP1L2 KCNIP4 FEM1B TRNT1 SYNPO XPO7 IGFBP5 PCDHGC3 RBM38 ERCC4 KLHL22 CPOX MAP3K7 LOC128125822 XPC NFX1
PYGB DRP2 CBX2 MTCH2 AGL TMEM150C GRIN2A RAPGEF4 MCFD2 GREB1 MPDU1 SEC63 TMEM170A TIGD2 RBM26 PSMD1 CHD3 FAM91A1 CDC25A IMMT ADGRL3 SLCO1C1 PCDHA8 IFNLR1 HAUS2
ENSG00000258529 OGFRL1 RBBP7 ATP13A1 FNTB NALF1 SLC1A1 SLC61A1 TBC1D30 SPRYD3 JAK2 LNPK MRPL50 LPIN2 PRDM4 DCTPP1 GRM8 UBXN7 BAP1 GALNT7 PCF11 CTNND1 CDK5R1 CDYL RAP2B
PTPRK PCLO CSDE1 TMEM45A SPECC1L TP63 VAMP5 PLCL1 PRR14L ATP9A ETV1 THOC1 DNM3

Targets supported by HITS-CLIP, Luciferase Reporter Assay (1):
ACVR1

Targets supported by HITS-CLIP, Luciferase Reporter Assay, PAR-CLIP (1):
KRAS

Targets supported by HITS-CLIP, PAR-CLIP (216):
ZNF670, ZMPSTE24, RNF168, ATP5MC1, PRPF8, CCSER2, SLC25A40, ATP6V1G1, KLF3, RDH11, STK35, MT-CYB, TMOD3, ZNF148, SLC43A3, ZBTB18, BTBD7, TMPO, ITGAV, RBFOX2, PGK1, OSGIN2, KDM6A, GLCE, PNN,
EPC1, SCAF11, SLC2A13, WDR26, USP1, FRS2, MYLIP, TMTC3, CCT4, PSME4, IFRD2, YRDC, RAD1, RNF152, AGO3, SREBF2, ENTPD7, LIN7C, HIRA, KPNA6, VCPIP1, POLQ, LYSMD3, LPCAT3, BCOR,
YTHDF2, NBEA, CCNT2, CDK6, SH3PXD2A, SERINC1, ZNF207, NIPBL, WDFY3, TMEM87A, HNRNPUL1, SYNJ1, VANGL1, ACTG1, BTG2, RBM23, AKAP11, STK38L, MKLN1, POLR2B, ITPR1, ALDH2, CDKN1A, IP6K1, EMSY,
USP37, TFAP2C, CPSF2, FOXK2, HSP90AB1, CREBRF, MSI2, SPATS2, CHD9, UFL1, FNDC3B, RBM47, BDP1, FAT1, PRDM1, KMT2A, TUBGCP4, MSL2, LIFR, ARID2, ZNF644, PTPRA, LAMP2, PCNP, PPP2CB,
WTAP, COQ9, ARHGAP5, PHF12, NAA50, DDX21, ARID1A, ERG28, SH3BGRL2, HYCC2, AMFR, PNPT1, GAPVD1, BDNF, LARS1, LGALSL, ZKSCAN1, ANXA3, BCLAF3, BRD10, SLC30A9, LSM11, OAZ2, MARK2, BIRC6,
H4C16, FOXN2, TM9SF3, PHAF1, GBF1, FOXP1, RORA, LSG1, FOXJ3, G3BP1, SESN1, PANK3, ATRX, RAPGEF6, C5orf24, PRMT3, CNOT6L, UBR3, CEP57, KPNA1, LMLN, SGTB, TBK1, PRKCB, DCDC2,
MARCHF6, BAG2, ARRDC3, SKI, EDEM3, PAPOLA, LMBRD2, UBA52, PALS1, KIF3A, OXR1, NR3C2, UHMK1, ARID5B, GDAP2, CHD1, KANSL1, ELK3, THOC2, LMTK2, PIAS1, NFAT5, JADE2, CYFIP2, ADSL,
CAV1, CLCN3, SGK3, SIRAL1, CCNG1, PIK3R3, NCOA3, PLEKHA3, KPNB1, PAICS, CTTNBP2NL, WDR11, NUDT3, GTF3C2, EEF1G, REV3L, EIF2A, TMEM135, SIX4, KHDC4, MCM8, RIF1, LRRC8B, TRIM39-RPP21, RAPGEF2,
USP33, LCOR, SLC4A8, ZMYM2, BTBD3, UBE2Z, KDM5B, AKT1S1, SLC12A6, ADAR, ATP5PB, CUL5, DCP2, MEX3A, GON7, RAC1

Targets supported by HITS-CLIP, PAR-CLIP, qCLASH (48):
ABL2, AGO2, AHSA1, ANKRD17, ARHGAP11A, BCL2, BMP2K, BRAF, DHX36, DLAT, E2F2, EEF2, EIF3A, FOXK1, GOLM2, H4C3, HSPA8, KPNA5, LRCH1, MTA2, NCKAP1, NR1D2, NUFIP2, NUP155, PIKFYVE,
PSMC5, PTBP3, PTPRJ, RHEB, RIT1, RMND5A, RPL8, SELENOF, SGK1, SLC30A7, SYPL1, TRAM1, UBP1, UGCG, USP22, USP34, USP46, VPS36, WDR45B, XPO4, ZBTB41, ZFP36, ZNF680

Targets supported by HITS-CLIP, qCLASH (50):
- ADAM10 (ADAM metallopeptidase domain 10)
- ADM (adrenomedullin)
- AMOTL1 (angiomotin like 1)
- ANKRD52 (ankyrin repeat domain 52)
- ARRB2 (arrestin beta 2)
- BPTF (bromodomain PHD finger transcription factor)
- CBR1 (carbonyl reductase 1)
- CEP20 (centrosomal protein 20)
- CHP1 (calcineurin like EF-hand protein 1)
- COL7A1 (collagen type VII alpha 1 chain)
- CYP24A1 (cytochrome P450 family 24 subfamily A member 1)
- DEPTOR (DEP domain containing MTOR interacting protein)
- DHX15 (DEAH-box helicase 15)
- DOCK4 (dedicator of cytokinesis 4)
- DPY19L3 (dpy-19 like C-mannosyltransferase 3)
- DUSP3 (dual specificity phosphatase 3)
- EP400 (E1A binding protein p400)
- ETNK1 (ethanolamine kinase 1)
- EXOC4 (exocyst complex component 4)
- FAF1 (Fas associated factor 1)
- FMN2 (formin 2)
- GDF11 (growth differentiation factor 11)
- GGNBP2 (gametogenetin binding protein 2)
- GIT1 (GIT ArfGAP 1)
- GLS (glutaminase)
- H4C5 (H4 clustered histone 5)
- IRAK1 (interleukin 1 receptor associated kinase 1)
- KPNA3 (karyopherin subunit alpha 3)
- MLEC (malectin)
- MLLT6 (MLLT6, PHD finger containing)
- NUP188 (nucleoporin 188)
- PI4KA (phosphatidylinositol 4-kinase alpha)
- PIGK (phosphatidylinositol glycan anchor biosynthesis class K)
- POLDIP3 (DNA polymerase delta interacting protein 3)
- RAB13 (RAB13, member RAS oncogene family)
- RASEF (RAS and EF-hand domain containing)
- RPS6 (ribosomal protein S6)
- SF3B2 (splicing factor 3b subunit 2)
- SYNRG (synergin gamma)
- TANGO6 (transport and golgi organization 6 homolog)
- TBC1D2B (TBC1 domain family member 2B)
- TMEM245 (transmembrane protein 245)
- TNRC18 (trinucleotide repeat containing 18)
- TOP2B (DNA topoisomerase II beta)
- TRMT6 (tRNA methyltransferase 6 non-catalytic subunit)
- TULP4 (TUB like protein 4)
- URB1 (URB1 ribosome biogenesis factor)
- USP38 (ubiquitin specific peptidase 38)
- YWHAQ (tyrosine 3-monooxygenase/tryptophan 5-monooxygenase activation protein theta)
- ZNF830 (zinc finger protein 830)

Targets supported by Luciferase Reporter Assay (1):
MAX

Targets supported by PAR-CLIP (394):
ZNF527, AKT3, FBXO46, CSTF1, PCMTD2, LY75, DPH5, CHLSN, ATP13A3, RGS20, ZNF708, NUP58, FNDC3A, NFE2L2, SLC25A32, SMU1, CHRD, ZNF652, GCA, SLC7A6OS, BMPR2, CXCR4, HOXC13, WASHC5, RPA2,
SNRPD1, VPS13C, MYH11, NDST2, SEC24A, SRRM1, THRAP3, SSH2, VAMP3, ACOT9, MIDN, PHLDB2, ANKRD11, YWHAZ, HECA, CCDC102B, IKZF2, IER5, HECTD1, ANAPC16, MCUR1, FAM107B, HSPA13, RAP2A, ACAT2,
PEX13, CCDC42, ACTB, CHD2, EPM2AIP1, UBB, MOSMO, PUM3, SCAMP1, SLC39A7, EPHA6, U2AF2, TMTC2, GOT1, SLC67A2, ETF1, HYCC1, HIVEP2, AAR2, SLC16A9, ST6GAL1, HFE, KCTD7, AVL9, MAP3K13,
MSANTD7, MTPN, ITGA4, CEP170B, SP1, UBE2D3, AEBP2, IRF4, CARD6, FSD1L, SCRN1, TNFRSF10B, RAB5B, WDR44, MS4A1, EIF2S1, BRWD1, CDC50A, CSNK1E, RAD50, SOX9, FBXL5, ENSG00000260272, SEPTIN8, ALDH7A1,
MRTFB, MKNK2, DCBLD2, FKBP4, CPSF6, PIBF1, KMT2E, QTRT2, KMT2D, POLK, SRSF10, AREL1, PEX19, DCTN4, CEBPZOS, ABCC4, TARS1, PPARGC1B, RIC1, WDR37, MAPK1, COMMD5, KIF23, EOMES, RTF1,
REST, ZZEF1, DLD, SMAD2, MAP3K2, TCF19, CERS5, NFIA, RAB5A, IKZF4, POC1B-GALNT4, JUP, SPTBN4, GNL3L, TLR3, RPP14, TRAF5, KCNG3, H2AC6, IRF8, DENND2D, IGF2BP2, ZNF623, CLUH, NKRF,
HNRNPA0, CDK2, TIAM2, TAGAP, EIF2B4, CBFB, NF2, FAM76A, RAB2A, ELF1, CCDC91, TMEM123, GPSM2, ADNP, EPHB3, ZDHHC23, CHML, CCND2, AHRR, PAN2, ARCN1, CDC42SE2, RTN4, MGAT1, MRPS23,
RNF170, LGALS8, ZDBF2, ADI1, CASC3, RNF169, LDHA, FZD6, WDR82, KAT6A, NETO2, RPS29, AGO1, HNRNPAB, SH3PXD2B, ZCCHC2, NTRK2, TARS2, POFUT1, WNK1, ABCA5, KCNC1, LSM8, PSME3, AHR,
CREBZF, ICMT, ZDHHC13, ITGAE, TCP11L2, ZNF253, CTDSP1, RBPJ, PDHA2, ZNF503, VPS26B, REL, TUBA1C, DYNLL2, RAD54L2, TMCC3, SLC25A26, EIF3D, KLHL15, SPIN3, TNFAIP1, PHACTR2, RRM1, CHST11, CCNL1,
DONSON, TIGAR, AP4E1, GNA13, MACROD2, SMARCC1, PXMP4, NID1, RBM11, HSPA4, CNST, RTCA, ATG14, PAN3, NKIRAS2, OGA, GUCY1A1, AP1G1, ABCA13, CANX, CDS2, RNF38, CDAN1, SYNCRIP, SSTR2,
XPNPEP3, TENT5A, MIER2, RCOR1, CEBPG, TNRC6A, CNNM3, H2BC7, PAPOLG, CDK5RAP2, NACC1, MED29, NUBP1, MAPDA, MAPK14, EFR3A, PPP1R8, MACROH2A1, ACBD5, PPTC7, DLGAP5, TNPO2, ZDHHC3, GFOD1, CDKN1B,
FBXL4, EXTL3, CHD7, FHIP1A, RNF139, HSPH1, NRP2, PCNX1, EIF1AD, PTPN1, CD84, TPGS2, SLC17A6, EIF4B, SLC71A1, EIF3J, LDHB, SLC7A5, AKAP10, PPP1R14C, ULK2, RACGAP1, ZNF264, SALL1, FAM177A1,
WSB2, PTPN14, MMD, DPP8, CFAP97, DCTN1, S1PR1, NFKB1, TAOK1, TRA2B, CLVS1, IER3IP1, PPP1R12A, GTF2H3, VGLL4, NUF2, PDZD8, FAM111A, TXNDC12, H2BC10, SLC11A2, ZNF24, FBXO25, B4GALT5, KCNN3,
CRLF3, RNF138, RET, SERTAD2, CPSF7, JMJD1C, POF1B, HMGA2, TNRC6C, SPTY2D1, OTUD7B, RLF, PLA1A, PTEN, AAAS, SNRK, ZNF326, ZFP64, ZNF714, DFFB, UBL3, POP1, ACSL1, FAM8A1, MAFK,
BTN3A1, EIF2AK2, TXNDC9, DCUN1D2, ATP6V1C1, RMP64, ILK, AKNA, PIK3R4, INPP4A, FAM220A, HNRNPA3, SRSF11, ZFAND5, PHIP, EIF5A2, MT-CO1, VPS37A, GTF3C1, ZDHHC5, HLA-DPA1, DCAF10, H2AX, BMP2, IL1RAP,
SCD, ATG2B, AKAP19, MGAT5B, ZNF343, AKIRIN1, OBI1, MCOLN2, IFIH1, THOC5, MDN1, ADIPOR1, TMX4, ARHGEF2, KHSRP, KLF13, MCM4, GID4, SLC36A1

Targets supported by PAR-CLIP, qCLASH (12):
- RHOBTB3 (Rho related BTB domain containing 3)
- RBAK (RB associated KRAB zinc finger)
- ZFP36L1 (ZFP36 like 1 zinc finger CCCH-type)
- PICALM (phosphatidylinositol binding clathrin assembly protein)
- ZNF619 (zinc finger protein 619)
- ZXDA (zinc finger X-linked duplicated A)
- MINDY2 (MINDY lysine 48 deubiquitinase 2)
- XRCC6 (X-ray repair cross complementing 6)
- YTHDF1 (YTH N6-methyladenosine RNA binding protein F1)
- TMED7 (transmembrane p24 trafficking protein 7)
- LPGAT1 (lysophosphatidylglycerol acyltransferase 1)
- GTPBP4 (GTP binding protein 4)

Targets supported by qCLASH (116):
- NCBP3 (nuclear cap binding subunit 3)
- SOX4 (SRY-box transcription factor 4)
- GABARAPL1 (GABA type A receptor associated protein like 1)
- CCDC71L (coiled-coil domain containing 71 like)
- KRT80 (keratin 80)
- CAMK4 (calcium/calmodulin dependent protein kinase IV)
- RAB11FIP2 (RAB11 family interacting protein 2)
- CLCF1 (cardiotrophin like cytokine factor 1)
- DIAPH1 (diaphanous related formin 1)
- LMBR1L (limb development membrane protein 1 like)
- PGAM1 (phosphoglycerate mutase 1)
- CAPZA1 (capping actin protein of muscle Z-line subunit alpha 1)
- ARPC4 (actin related protein 2/3 complex subunit 4)
- SELENOS (selenoprotein S)
- SSH1 (slingshot protein phosphatase 1)
- TUBB4B (tubulin beta 4B class IVb)
- GNAQ (G protein subunit alpha q)
- HEXIM1 (HEXIM P-TEFb complex subunit 1)
- DDIT4 (DNA damage inducible transcript 4)
- SLC25A36 (solute carrier family 25 member 36)
- VAT1L (vesicle amine transport 1 like)
- AGTPBP1 (ATP/GTP binding carboxypeptidase 1)
- MPZL1 (myelin protein zero like 1)
- BCL2L11 (BCL2 like 11)
- INTS14 (integrator complex subunit 14)
- FLNA (filamin A)
- ZBED6 (zinc finger BED-type containing 6)
- MPHOSPH8 (M-phase phosphoprotein 8)
- MOCS3 (molybdenum cofactor synthesis 3)
- SNAPIN (SNAP associated protein)
- GLO1 (glyoxalase I)
- FNIP1 (folliculin interacting protein 1)
- AFDN (afadin, adherens junction formation factor)
- FLNB (filamin B)
- DNM1L (dynamin 1L)
- UBE2H (ubiquitin conjugating enzyme E2 H)
- CAVIN1 (caveolae associated protein 1)
- GAA (alpha glucosidase)
- MAZ (MYC associated zinc finger protein)
- IRS2 (insulin receptor substrate 2)
- STRAP (serine/threonine kinase receptor associated protein)
- NUCKS1 (nuclear casein kinase and cyclin dependent kinase substrate 1)
- AKR1B1 (aldo-keto reductase family 1 member B)
- USP31 (ubiquitin specific peptidase 31)
- SUMO2 (small ubiquitin like modifier 2)
- NHP2 (NHP2 ribonucleoprotein)
- MALT1 (MALT1 paracaspase)
- CCDC117 (coiled-coil domain containing 117)
- PIP4K2A (phosphatidylinositol-5-phosphate 4-kinase type 2 alpha)
- RPS3 (ribosomal protein S3)
- ZC3HAV1L (ZC3HAV1 like)
- SRRM2 (serine/arginine repetitive matrix 2)
- ABCC3 (ATP binding cassette subfamily C member 3)
- SOX12 (SRY-box transcription factor 12)
- JUN (Jun proto-oncogene, AP-1 transcription factor subunit)
- SEPTIN9 (septin 9)
- SUZ12 (SUZ12 polycomb repressive complex 2 subunit)
- NDUFB5 (NADH:ubiquinone oxidoreductase subunit B5)
- ZNF608 (zinc finger protein 608)
- METTL24 (methyltransferase like 24)
- H4C8 (H4 clustered histone 8)
- SMARCD2 (SWI/SNF related BAF chromatin remodeling complex subunit D2)
- RPL19 (ribosomal protein L19)
- CLTC (clathrin heavy chain)
- BLTP3B (bridge-like lipid transfer protein family member 3B)
- SIK1 (salt inducible kinase 1)
- PSMD8 (proteasome 26S subunit, non-ATPase 8)
- DHFR (dihydrofolate reductase)
- SDC4 (syndecan 4)
- HIC1 (HIC ZBTB transcriptional repressor 1)
- SEC22B (SEC22 homolog B, vesicle trafficking protein)
- CBX6 (chromobox 6)
- PABPC1 (poly(A) binding protein cytoplasmic 1)
- SRP72 (signal recognition particle 72)
- IREB2 (iron responsive element binding protein 2)
- HIPK2 (homeodomain interacting protein kinase 2)
- FOXO3 (forkhead box O3)
- ITGB3 (integrin subunit beta 3)
- PNPLA2 (patatin like domain 2, triacylglycerol lipase)
- TKT (transketolase)
- NUAK2 (NUAK family kinase 2)
- MT-ND6 (mitochondrially encoded NADH dehydrogenase 6)
- H2BC8 (H2B clustered histone 8)
- TOMM20 (translocase of outer mitochondrial membrane 20)
- PRRC2A (proline rich coiled-coil 2A)
- ROR1 (ROR family WNT receptor 1)
- ACAP2 (ArfGAP with coiled-coil, ankyrin repeat and PH domains 2)
- SEC13 (SEC13 homolog, nuclear pore and COPII component)
- COIL (coilin)
- HNRNPA2B1 (heterogeneous nuclear ribonucleoprotein A2/B1)
- FBXW4 (F-box and WD repeat domain containing 4)
- TMEM256-PLSCR3 (TMEM256-PLSCR3 readthrough (NMD candidate))
- MTR (5-methyltetrahydrofolate-homocysteine methyltransferase)
- NCR3LG1 (natural killer cell cytotoxicity receptor 3 ligand 1)
- TIMP2 (TIMP metallopeptidase inhibitor 2)
- UBE3C (ubiquitin protein ligase E3C)
- LAPTM4B (lysosomal protein transmembrane 4 beta)
- TMEM106C (transmembrane protein 106C)
- RCC2 (regulator of chromosome condensation 2)
- ANKS1A (ankyrin repeat and sterile alpha motif domain containing 1A)
- HMGN2 (high mobility group nucleosomal binding domain 2)
- RSBN1L (round spermatid basic protein 1 like)
- EIF1 (eukaryotic translation initiation factor 1)
- FSTL1 (follistatin like 1)
- GNAI3 (G protein subunit alpha i3)
- DPP3 (dipeptidyl peptidase 3)
- ACBD3 (acyl-CoA binding domain containing 3)
- DYNC2I1 (dynein 2 intermediate chain 1)
- TTYH3 (tweety family member 3)
- TRIM56 (tripartite motif containing 56)
- PRMT5 (protein arginine methyltransferase 5)
- ERP29 (endoplasmic reticulum protein 29)
- CPT2 (carnitine palmitoyltransferase 2)
- CAMK2D (calcium/calmodulin dependent protein kinase II delta)
- ATP6V1B2 (ATPase H+ transporting V1 subunit B2)
- SET (SET nuclear proto-oncogene)
